Vascular endothelial growth factor receptor 3 (FLT-4)
Therapeutic Target Database, successful target

Gene: FLT4
Synonyms: VEGFR3; VEGFR-3; VEGF-3 receptor; Tyrosine-protein kinase receptor FLT4; Fms-like tyrosine kinase 4
Class: Kinase
EC number: EC 2.7.10.1
Function: Promotes proliferation, survival and migration of endothelial cells, and regulates angiogenic sprouting. Signaling by activated FLT4 leads to enhanced production of VEGFC, and to a lesser degree VEGFA, thereby creating a positive feedback loop that enhances FLT4 signaling. Modulates KDR signaling by forming heterodimers. The secreted isoform 3 may function as a decoy receptor for VEGFC and/or VEGFD and play an important role as a negative regulator of VEGFC-mediated lymphangiogenesis and angiogenesis. Binding of vascular growth factors to isoform 1 or isoform 2 leads to the activation of several signaling cascades; isoform 2 seems to be less efficient in signal transduction, because it has a truncated C-terminus and therefore lacks several phosphorylation sites. Mediates activation of the MAPK1/ERK2, MAPK3/ERK1 signaling pathway, of MAPK8 and the JUN signaling pathway, and of the AKT1 signaling pathway. Phosphorylates SHC1. Mediates phosphorylation of PIK3R1, the regulatory subunit of phosphatidylinositol 3-kinase. Promotes phosphorylation of MAPK8 at 'Thr-183' and 'Tyr-185', and of AKT1 at 'Ser-473'. Tyrosine-protein kinase that acts as a cell-surface receptor for VEGFC and VEGFD, and plays an essential role in adult lymphangiogenesis and in the development of the vascular network and the cardiovascular system during embryonic development.

Drugs by highest clinical status
Approved: Tivozanib (modulator)
Phase 3: PI-88 (modulator); Taberminogene vadenovec (modulator); ABT-869 (modulator); Sulfatinib (inhibitor); E-3810 (inhibitor)
Phase 2/3: MGCD516
Phase 2: VATALANIB (inhibitor); Famitinib (inhibitor)
Phase 1/2: MK-2461 (inhibitor)
Phase 1: IMC-3C5 (modulator); JNJ-26483327 (inhibitor)
Patented: Pyrimidine derivative 15 (inhibitor)
Investigative: Anti-VEGFR 3 mab (inhibitor); SAR-131675 (inhibitor); 2-(5-Phenyl-oxazol-2-ylamino)-benzonitrile (inhibitor); 4-Chloro-N-(3-chloro-benzoyl)-benzenesulfonamide (inhibitor); (2-Methoxy-phenyl)-(5-phenyl-oxazol-2-yl)-amine (inhibitor); N-(2,4-Dichloro-benzoyl)-benzenesulfonamide (inhibitor); 4-(5-Phenyl-oxazol-2-ylamino)-benzenesulfonamide (inhibitor); 4-Chloro-N-(4-chloro-benzoyl)-benzenesulfonamide (inhibitor); Phenyl-(5-phenyl-oxazol-2-yl)-amine (inhibitor); CB-676475 (inhibitor); 4-Chloro-N-(4-nitro-benzoyl)-benzenesulfonamide (inhibitor); (5-Phenyl-oxazol-2-yl)-m-tolyl-amine (inhibitor); 3-(5-Phenyl-oxazol-2-ylamino)-benzonitrile (inhibitor); N-(3-Bromo-benzoyl)-4-chloro-benzenesulfonamide (inhibitor); 4-Chloro-N-(2-chloro-benzoyl)-benzenesulfonamide (inhibitor); 4-Chloro-N-(2-methyl-benzoyl)-benzenesulfonamide (inhibitor); [3-(5-Phenyl-oxazol-2-ylamino)-phenyl]-methanol (inhibitor); 3,6-Di-pyridin-4-yl-pyrazolo[1,5-a]pyrimidine (inhibitor); CEP-6331 (inhibitor); PMID22765894C8h (inhibitor)
